Organism: Caenorhabditis elegans
Source: WormEnrichr library GO Biological Process GeneRIF Predicted zscore
Set type: genes predicted for the term from their co-expression with genes already linked to it

Genes (200):
rbr-2, ints-3, hrpr-1, tol-1, magi-1, gei-4, hmp-2, nhr-20, ric-8, C06B8.7, wve-1, ced-9, rga-9, pbrm-1, let-526, sop-2, sfa-1, lrk-1, Y50D7A.8, mig-38, swsn-1, F25B4.3, pkn-1, syd-2, cip-2A,
chd-7, magu-1, ppm-1.D, sma-9, unc-70, dpy-27, nurf-1, nhr-243, Y39G10AR.11, F53A2.9, swsn-7, egl-27, gei-8, dpy-21, cdh-3, reps-1, sdc-3, set-26, snx-27, Y92H12BM.1, fnip-2, ssl-1, nosr-1, hpo-39, mtm-5,
rpm-1, mml-1, toe-4, ptp-3, spat-3, spc-1, W09G3.6, fzr-1, unc-40, attf-3, tres-1, rpi-2, phkb-1, frl-1, baz-2, Y111B2A.12, csk-1, rig-4, gsp-2, ccr-4, efn-4, cdc-14, H05C05.1, dip-2, ebax-1,
ing-3, atg-9, chd-3, bet-2, top-2, B0353.1, unc-26, pis-1, gex-2, Y38C1BA.1, R04E5.8, coh-1, unc-84, cam-1, pqn-87, lron-11, crb-1, zfp-1, tag-266, nrd-1, trpp-9, sup-17, tsct-2, afd-1, taf-2,
Y71G12B.13, mcd-1, let-765, piki-1, mtm-3, sur-2, lat-1, vab-1, W07E11.1, F08G2.7, affl-2, bed-2, ama-1, din-1, mel-11, pig-1, daf-1, cpt-1, ain-2, unc-33, jmjd-2, ttc-7, hmr-1, gid-7, grld-1,
sma-1, cdh-1, let-711, cnt-2, cnk-1, nhr-119, apc-17, K10C3.4, F46H5.4, mrck-1, phf-10, lin-7, par-3, lin-59, cdc-25.2, sup-37, swsn-4, arid-1, sor-1, cmtr-1, snf-6, frm-5.1, src-1, set-16, pop-1,
cdh-4, daf-2, unc-34, wwp-1, bltp-2, cbp-1, Y92H12A.5, toca-1, T10D4.6, vps-50, jac-1, tam-1, sax-3, wdfy-3, unc-71, dhhc-8, tftc-1, snrp-200, pqn-80, pqn-41, gck-4, lrp-2, zoo-1, wnk-1, nhl-2,
Y60A3A.11, ced-1, Y75B8A.6, dpy-22, gap-3, lin-66, citk-1, hrpa-1, plx-1, mbk-2, F39C12.1, nsy-1, rbc-2, tbc-13, sam-10, Y79H2A.3, ten-1, spgt-1, pigw-1, ani-1, epc-1, lin-17, grdn-1, let-418, egrh-3

Set: positive regulation of cellular protein localization (GO:1903829)
